mmu-miR-324-3p
Mus musculus, Enrichr library miRTarBase 2017

Set type: experimentally supported targets of a microRNA
Resource: http://mirtarbase.mbc.nctu.edu.tw/

Genes (337):
Abl1 Abl2 Ablim1 Acot7 Acss1 Acvr1b Adam10 Adcy5 Adcyap1r1 Alkbh5 Ank2 Ankrd12 Ankrd28 Ankrd46 Antxr1 Anxa5 Ap2a2 Ap2b1 Arhgdia Arl6ip5 Arpp21 Ash1l Astn1 Asxl2 Atp6v1b2
Atrn Bag4 Baz2a Bex3 Bmpr1a Bpnt2 C11ORF95 Cacna2d3 Cadm3 Caln1 Canx Cav2 Cbfb Cbx5 Ccdc127 Ccdc25 Cd200 Cd99l2 Cdc27 Cfl2 Chd4 Chrna4 Clcn4 Cldnd1 Clip1
Cln8 Clock Cnksr3 Cnot6 Cog7 Col12a1 Cpeb2 Cplx1 Cpm Crat Csrnp2 Ctnnb1 Dag1 Dgcr2 Dkk3 Dmtf1 Dnajc5 Dpysl2 Drd2 Dvl2 Ednra Eif1ax Enpp4 Epb41l2 Eps15
Esyt2 Etv3 Evl Faf2 Fam135a Fam171b Fbh1 Fbxl18 Fbxw7 Fem1b Fndc5 Frmd5 Frs2 G3bp2 Gabra1 Gabrb2 Galnt7 Garnl3 Gfap Gfod1 Gga3 Gigyf2 Gja1 Gnao1 Gnb1
Gnptab Gpam Gpatch8 Gpc1 Gpm6b Gpnmb Gprin3 Gria2 Gspt2 Gtf2i Hadha Hdac6 Heg1 HLA-A Hook1 Hpcal4 Hs3st5 Hyal1 Ice2 Igbp1 Igf1r Il1r1 Intu Iqsec2 Itm2c
Jam2 Jazf1 Katnbl1 Kif1b Kif5c Kitl Klf9 Klhdc10 Klhl32 Kmt2a L1cam Laptm4a Lfng Lin7c Lipa Lix1 Lmbrd1 Lnpep Lpgat1 Lrp3 Lrrc4 Lrrc57 Lrrc58 Lsamp Maml1
Map2k1 Mapk14 Mapk6 Marchf6 Marchf8 Matcap1 Mbip Mcrip1 Mdn1 Mdp1 Mecp2 Mettl16 Mid2 Miga1 Mkrn2 Mmp24 Mtch1 Mtmr4 Mtmr6 Myo18a Myo6 Myt1 Nanos1 Ncam1 Ncan
Nck1 Nedd4l Nfib Nfxl1 Nlgn2 Nme1 Nploc4 Nr2c2 Nrsn1 Nsd3 Ntrk2 Nuak1 Nudcd3 Nup50 Ocln Osbpl8 Osbpl9 Oxsr1 Pacs2 Padi2 Pan3 Pard6g Patl1 Pcmtd2 Pds5b
Pdzd2 Pex19 Pfkfb2 Pik3ca Pim3 Pip4k2b Pip4k2c Plpp5 Pmepa1 Ppig Ppm1f Ppp1r1a Ppp3r1 Ppp6c Pptc7 Prkcb Prkdc Psd3 Psmb11 Pygb Rab3c Rab5b Rab6a Rab6b Rabgap1l
Rabl3 Ralgapb Ralgds Rap1gap Rap2c Rbm39 Rc3h2 Reep1 Reep5 Rela Rgl1 Rhov Ric3 Rassf4 Riok3 Rit1 Rmnd5a Rnf44 Rock2 Rogdi Rsbn1l Ryk Scamp1 Scn3b Scn4b
Sdc2 Selenoi Sfmbt1 Shc4 Skil Slc12a2 Slc12a7 Slc17a6 Slc22a23 Slc24a2 Gda Slc25a46 Slc31a1 Slc35d1 Slc43a2 Slc4a8 Slc6a6 Smad3 Smad4 Smarca4 Smg7 Snn Snx30 Spred2 Srrm4
Stx16 Stx17 Stx8 Susd6 Syncrip Syp Syt1 Syt11 Sytl2 Tacc1 Tafa5 Tanc2 Tcf4 Tenm4 Tent4a Tfb2m Tgfbr2 Tln1 Tm9sf4 Tmem109 Tmem131 Tmem135 Tmod2 Tmx4 Tor1aip2
Tpmt Tpra1 Trps1 Tsc1 Ttc3 Ttpal Ttyh3 Ugt8a Ulk1 Usp46 Usp6nl Usp7 Utrn Vat1 Vcf1 Vezt Wasf2 Wnk1 Wwtr1 Ywhab Ywhag Zeb1 Zeb2 Zfp106 Zfp148
Zfp414 Zfp516 Zfp521 Zfp592 Zfp652 Zfyve26 Zkscan8 Zmat4 Zmiz1 Zmym4 Zzef1 Zzz3
